# positive regulation of reactive oxygen species metabolic process (GO:2000379)

Organism: Rattus norvegicus
Source: miEAA, GO Annotations indirect mature

microRNAs (13):
- rno-miR-1-3p
- rno-miR-181a-5p
- rno-miR-19b-3p
- rno-miR-24-3p
- rno-miR-25-3p
- rno-miR-30a-5p
- rno-miR-30b-5p
- rno-miR-30c-5p
- rno-miR-34a-5p
- rno-miR-350
- rno-miR-434-3p
- rno-miR-499-5p
- rno-miR-92b-3p
